GO term: positive regulation of inhibitory G protein-coupled receptor phosphorylation
Species: Mus musculus
Database: Gene Ontology annotations
Description: Any process that activates or increases the frequency, rate or extent of inhibitory G protein-coupled receptor phosphorylation.
Identifier: GO:1904325
Synonyms: positive regulation of inhibitory G-protein coupled receptor phosphorylation; up regulation of inhibitory G-protein coupled receptor phosphorylation; up-regulation of inhibitory G-protein coupled receptor phosphorylation; upregulation of inhibitory G-protein coupled receptor phosphorylation
Parent terms: is a positive regulation of protein phosphorylation; is a regulation of inhibitory G protein-coupled receptor phosphorylation
Regulates: positively regulates inhibitory G protein-coupled receptor phosphorylation
Aspect: biological process
Evidence codes: ISO sequence orthology

Genes annotated directly (1):
- Ptger3 (prostaglandin E receptor 3 (subtype EP3)): involved in, ISO
